POLR3H
Homo sapiens, miEAA, NPInter mature

microRNAs (24):
hsa-miR-125a-3p, hsa-miR-125b-1-3p, hsa-miR-1261, hsa-miR-149-3p, hsa-miR-24-2-5p, hsa-miR-2861, hsa-miR-30d-3p, hsa-miR-3180-3p, hsa-miR-3183, hsa-miR-324-3p, hsa-miR-328-3p, hsa-miR-331-3p, hsa-miR-4251, hsa-miR-4256, hsa-miR-4319, hsa-miR-515-3p, hsa-miR-519e-3p, hsa-miR-520a-3p, hsa-miR-525-3p, hsa-miR-615-3p, hsa-miR-767-3p, hsa-miR-888-3p, hsa-miR-890, hsa-miR-941
